# CACAACA

Organism: Homo sapiens
Source: miEAA, miRBase Seed family mature

microRNAs (1):
- hsa-miR-5003-5p
